# muscle cell of metathoracic ventral longitudinal muscle 4

Organism: Drosophila melanogaster
Source: Alliance of Genome Resources curated wild-type expression

Any muscle cell (FBbt:00005074) that is part of some metathoracic ventral longitudinal muscle 4 (FBbt:00058418).

Genes expressed here (1):
- Ptx1 (Ptx1): (embryonic stage 16, in situ reporter) PMID:9431811

Identifier: FBbt:00000587
Synonyms: T3 VL4 cell
Parent terms: is a metathoracic ventral longitudinal muscle cell; is a muscle cell of ventral longitudinal muscle 4; part of metathoracic ventral longitudinal muscle 4
